# FAM117B

Organism: Homo sapiens
Source: Enrichr library BioPlex 2017
Set type: proteins that physically interact with the named protein or belong to its complex
Resource: http://bioplex.hms.harvard.edu/

Genes (15):
NRBP1 FNTB GAPDHS TSC22D2 IMMP1L TNKS2 DYRK1A PSMC3 ALDH16A1 DYRK1B DYNLL1 TSC22D3 PNMA2 FNTA TNKS
